Gilles de la Tourette syndrome
Homo sapiens, Enrichr library DisGeNET

Set type: genes associated with a disease
Resource: https://www.disgenet.org

Genes (96):
MAP2K5, HEXA, HDC, CNTNAP2, CYP1A2, ALG9, SLC6A3, ADRA1A, DLGAP3, HTR3A, NLGN4X, HTR1A, PKM, SLC6A4, TYMS, ANKK1, SPINT1, DBH, ADORA2A, COMT, AADAC, ADORA1, NRXN1, ROBO4, APBA2,
RLS1, POU1F1, PDLIM5, SGCE, CNTN6, DRD4, TH, OGA, HTR3B, GH1, ADRA2A, IL2, COL8A1, BTBD9, MIR429, HK1, CHPT1, ST14, GTS, GRIN2B, LCT, TP53, PRF1, UBE3B, KCNJ5,
SLITRK1, DRD3, HEXD, HMBS, AUTS1, HLA-DRB1, DYT15, PEX13, TDO2, BMAL1, LHX8, MOG, DHDDS, GDNF, KCNK9, LHX6, CD69, HTR2A, IMMP2L, SKOR1, CDH2, TYR, CDH17, TPH2, SHOX,
ADD2, OLIG2, DRD2, GCH1, CBLN2, DPP6, CNR1, MAOA, CCL2, BDNF, ROBO3, NTN4, COL27A1, LMO3, PSD4, MEIS1, TOR1A, MIR24-1, MET, DRD1, OLIG1
